Factor: PHF8 (PHD finger protein 8)
Organism: Homo sapiens
Source: GTRD 20.06 (part 5 of 6)
Method: at least one ChIP-seq meta-cluster of the factor in the promoter, -1000 to +100 bp from the transcription start site

Bound genes, continued:
NSMCE1, NSMCE1-DT, NSMCE2, NSMCE3, NSMCE4A, NSMF, NSRP1, NSUN2, NSUN3, NSUN4, NSUN5, NSUN5P1, NSUN5P2, NSUN6, NSUN7, NT5C, NT5C2, NT5C3A, NT5C3B, NT5DC1, NT5DC2, NT5DC3, NT5DC4, NT5E, NT5M,
NTAN1, NTAQ1, NTF3, NTF4, NTHL1, NTMT1, NTN4, NTNG2, NTPCR, NTRK1, NTRK3, NUB1, NUBP1, NUBP2, NUBPL, NUCB1, NUCB2, NUCKS1, NUCLEOLIN, NUDC, NUDCD1, NUDCD2, NUDCD3, NUDT1, NUDT10,
NUDT11, NUDT12, NUDT13, NUDT14, NUDT15, NUDT16, NUDT16-DT, NUDT16L1, NUDT16L2P, NUDT17, NUDT18, NUDT19, NUDT19P5, NUDT2, NUDT21, NUDT22, NUDT3, NUDT4, NUDT5, NUDT6, NUDT7, NUDT8, NUDT9, NUF2, NUFIP1,
NUFIP2, NUMA1, NUMBL, NUP107, NUP133, NUP153, NUP155, NUP160, NUP188, NUP205, NUP210, NUP214, NUP35, NUP37, NUP42, NUP43, NUP50, NUP50-DT, NUP54, NUP58, NUP62, NUP62CL, NUP85, NUP88, NUP93,
NUP93-DT, NUP98, NUPR1, NUS1, NUSAP1, NUTF2, NUTM1, NUTM2A-AS1, NUTM2B-AS1, NVL, NXF1, NXN, NXNL2, NXPE3, NXPH2, NXPH3, NXT1, NXT2, NYAP1, NYNRIN, OAF, OARD1, OAS1, OAS2, OAS3,
OASL, OAT, OAZ1, OAZ2, OAZ3, OBSCN, OBSCN-AS1, OBSL1, OCA2, OCEL1, OCIAD1, OCIAD2, OCLN, OCRL, ODAD1, ODAD2, ODAD3, ODAD4, ODC1, ODF2, ODF2L, ODR4, OFD1, OGA, OGDH,
OGDHL, OGFOD1, OGFOD2, OGFOD3, OGFR, OGFR-AS1, OGFRL1, OGG1, OGT, OIP5, OIP5-AS1, OLA1, OLFM1, OLFM2, OLFML2A, OLFML2B, OLMALINC, OMA1, ONECUT1, ONECUT2, OPA1, OPA3, OPCML, OPHN1, OPLAH,
OPN3, OPN4, OPRD1, OPRL1, OPRM1, OPTN, OR10AH1P, OR2H4P, OR2W5P, OR51B5, OR52M2P, OR7E14P, ORAI1, ORAI2, ORAI3, ORC1, ORC2, ORC3, ORC4, ORC5, ORC6, ORMDL1, ORMDL2, ORMDL3, OS9,
OSBP, OSBP2, OSBPL10, OSBPL11, OSBPL1A, OSBPL3, OSBPL5, OSBPL6, OSBPL7, OSBPL8, OSBPL9, OSCAR, OSCP1, OSER1, OSER1-DT, OSGEP, OSGEPL1, OSGEPL1-AS1, OSGIN1, OSGIN2, OSMR, OSR2, OST4, OSTC, OSTF1,
OSTM1, OTOG, OTOP2, OTP, OTUB1, OTUB2, OTUD1, OTUD3, OTUD4, OTUD5, OTUD6B, OTUD6B-AS1, OTUD7A, OTUD7B, OTULIN, OTULIN-DT, OTULINL, OTX1, OTX2, OVCA2, OVOS2P, OXA1L, OXA1L-DT, OXCT1, OXGR1,
OXLD1, OXNAD1, OXR1, OXSM, OXSR1, P2RX1, P2RX4, P2RX5, P2RX6, P2RX7, P2RY1, P2RY2, P2RY6, P3H1, P3H2-AS1, P3H3, P3H4, P4HA1, P4HA2, P4HA3, P4HB, P4HTM, PA2G4, PAAF1, PABIR1,
PABIR2, PABIR3, PABPC1, PABPC1L, PABPC4, PABPC4L, PABPC5, PABPC5-AS1, PABPN1, PACC1, PACRG, PACRGL, PACS1, PACS2, PACSIN1, PACSIN2, PACSIN3, PADI2, PAF1, PAFAH1B1, PAFAH1B2, PAFAH1B3, PAFAH2, PAG1, PAGE1,
PAGE5, PAGR1, PAH, PAICS, PAIP1, PAIP2, PAIP2B, PAK1, PAK1IP1, PAK3, PAK4, PAK5, PAK6-AS1, PALB2, PALD1, PALLD, PALM, PALM2, PALM2AKAP2, PALM3, PALMD, PALS1, PALS2, PAM, PAM16,
PAMR1, PAN2, PAN3, PANK1, PANK1-AS1, PANK2, PANK3, PANK4, PANO1, PANX1, PANX2, PAOX, PAPOLA, PAPOLG, PAPSS1, PAPSS2, PAQR3, PAQR4, PAQR5, PAQR5-DT, PAQR7, PAQR8, PAQR9, PAQR9-AS1, PARAIL,
PARD3, PARD3B, PARD6A, PARD6B, PARD6G, PARD6G-AS1, PARG, PARGP1, PARK7, PARL, PARM1, PARN, PARP1, PARP10, PARP11, PARP12, PARP14, PARP16, PARP2, PARP3, PARP4, PARP6, PARP8, PARP9, PARPBP,
PARS2, PARVA, PARVB, PASD1, PASK, PATJ, PATL1, PATL1-DT, PATL2, PATZ1, PAWR, PAWRP1, PAX3, PAX6, PAX7, PAX8, PAX8-AS1, PAX9, PAXBP1, PAXBP1-AS1, PAXIP1, PAXIP1-DT, PBDC1, PBK, PBLD,
PBRM1, PBX1, PBX2, PBX3, PBX4, PBXIP1, PC, PCAT19, PCAT7, PCBD1, PCBD2, PCBP1, PCBP1-AS1, PCBP2, PCBP3, PCBP4, PCCA, PCCB, PCDH1, PCDH10, PCDH10-DT, PCDH18, PCDH20, PCDH8, PCDH9,
PCDHA12, PCDHA4, PCDHAC1, PCDHAC2, PCDHB2, PCDHGA3, PCDHGB4, PCDHGC3, PCED1A, PCED1B, PCF11, PCGF1, PCGF2, PCGF3, PCGF3-AS1, PCGF5, PCGF6, PCID2, PCIF1, PCK2, PCLAF, PCM1, PCMT1, PCMTD1, PCMTD2,
PCNA, PCNP, PCNT, PCNX1, PCNX2, PCNX3, PCNX4, PCNX4-DT, PCOLCE, PCOLCE-AS1, PCOLCE2, PCOTH, PCP4L1, PCSK1, PCSK2, PCSK4, PCSK5, PCSK6, PCSK6-AS1, PCSK7, PCSK9, PCTP, PCYOX1, PCYOX1L, PCYT1A,
PCYT1B, PCYT2, PDAP1, PDCD10, PDCD11, PDCD2, PDCD2L, PDCD4, PDCD5, PDCD6, PDCD6IP, PDCD6IPP2, PDCD7, PDCL, PDCL2, PDCL3, PDE11A, PDE1B, PDE2A, PDE2A-AS1, PDE3A, PDE3B, PDE4A, PDE4B, PDE4C,
PDE4D-AS1, PDE4DIP, PDE4DIPP6, PDE5A, PDE6D, PDE6G, PDE7A, PDE8A, PDF, PDGFA, PDGFA-DT, PDGFB, PDGFC, PDGFRB, PDHA1, PDHB, PDHX, PDIA3, PDIA4, PDIA5, PDIA6, PDIK1L, PDK1, PDK2, PDK3,
PDK4, PDLIM1, PDLIM2, PDLIM3, PDLIM4, PDLIM5, PDLIM7, PDP1, PDP2, PDPK1, PDPR, PDPR2P, PDS5A, PDS5B, PDSS1, PDSS2, PDXDC1, PDXDC2P, PDXDC2P-NPIPB14P, PDXK, PDXP, PDXP-DT, PDZD11, PDZD2, PDZD7,
PDZD8, PDZK1IP1, PDZPH1P, PEA15, PEAK1, PEAR1, PEBP1, PEBP4, PECAM1, PECR, PEDS1, PEDS1-UBE2V1, PEF1, PEG10, PELI1, PELI2, PELI3, PELO-AS1, PELP1, PELP1-DT, PEMT, PEPD, PER1, PER2, PER3,
PERM1, PES1, PET100, PET117, PEX1, PEX10, PEX11A, PEX11B, PEX11G, PEX12, PEX13, PEX14, PEX16, PEX19, PEX2, PEX26, PEX3, PEX39, PEX5, PEX5L, PEX6, PEX7, PFAS, PFDN1, PFDN2,
PFDN4, PFDN5, PFDN6, PFKFB2, PFKFB3, PFKFB3-AS1, PFKFB4, PFKL, PFKM, PFKP, PFN1, PFN2, PFN4, PGAM1, PGAM5, PGAP1, PGAP2, PGAP3, PGAP4, PGAP6, PGBD1, PGBD2, PGBD4, PGBD5, PGD,
PGF, PGGHG, PGGT1B, PGK1, PGLS, PGLS-DT, PGM1, PGM2, PGM2L1, PGM3, PGM5P2, PGP, PGPEP1, PGR, PGRMC1, PGRMC2, PGS1, PHACTR1, PHACTR2, PHACTR4, PHAF1, PHAX, PHB1, PHB2, PHC1,
PHC2, PHC3, PHETA1, PHETA2, PHF1, PHF10, PHF11, PHF12, PHF13, PHF14, PHF19, PHF2, PHF20, PHF20L1, PHF21A, PHF21B, PHF23, PHF3, PHF5A, PHF6, PHF7, PHF8, PHIP, PHKA1, PHKA2,
PHKB, PHKG2, PHLDA1, PHLDA2, PHLDA3, PHLDB1, PHLDB2, PHLDB3, PHLPP1, PHLPP2, PHOSPHO1, PHOSPHO2, PHOX2A, PHPT1, PHRF1, PHTF1, PHTF2, PHYH, PHYHD1, PHYHIP, PHYHIPL, PHYKPL, PI4K2A, PI4K2B, PI4KA,
PI4KAP1, PI4KB, PIANP, PIAS1, PIAS2, PIAS3, PIAS4, PIBF1, PICALM, PICART1, PICK1, PID1, PIDD1, PIERCE1, PIERCE2, PIEZO1, PIEZO2, PIF1, PIGA, PIGB, PIGBOS1, PIGC, PIGF, PIGG, PIGH,
PIGK, PIGL, PIGM, PIGN, PIGO, PIGO-AS1, PIGP, PIGQ, PIGS, PIGT, PIGU, PIGV, PIGW, PIGX, PIGZ, PIH1D1, PIH1D2, PIK3AP1, PIK3C2A, PIK3C2B, PIK3C3, PIK3CA, PIK3CA-DT, PIK3CB, PIK3CD,
PIK3CD-AS2, PIK3CG, PIK3IP1, PIK3R1, PIK3R2, PIK3R3, PIK3R4, PIK3R5, PIK3R5-DT, PIKFYVE, PIM1, PIM2, PIM3, PIMREG, PIN1, PIN1-DT, PIN4, PINK1, PINLYP, PINX1, PIP4K2A, PIP4K2B, PIP4K2C, PIP4P1, PIP4P2,
PIP5K1A, PIP5K1B, PIP5K1C, PIP5KL1, PIPOX, PIR, PISD, PITHD1, PITPNA, PITPNA-AS1, PITPNB, PITPNC1, PITPNM1, PITPNM2, PITRM1, PITX1, PITX1-AS1, PITX2, PITX3, PIWIL2, PIWIL4, PIWIL4-AS1, PJA1, PJA2, PJVK,
PKD1, PKD1-AS1, PKD1L2, PKD1P6, PKD2, PKD2L2, PKDCC, PKHD1L1, PKIA, PKIB, PKIG, PKLR, PKM, PKMYT1, PKN1, PKN2, PKNOX1, PKNOX2, PKP2, PKP3, PKP4, PLA2G12A, PLA2G15, PLA2G4C, PLA2G4E-AS1,
PLA2G6, PLA2G7, PLA2R1, PLAA, PLAAT1, PLAAT3, PLAAT4, PLAAT5, PLAC8, PLAC9, PLAG1, PLAGL1, PLAGL2, PLAU, PLAUR, PLB1, PLBD1, PLBD1-AS1, PLBD2, PLCB2, PLCB3, PLCB4, PLCD1, PLCD3, PLCG1,
PLCG1-AS1, PLCH1, PLCH2, PLCL1, PLCL2, PLCXD1, PLCXD2, PLCXD3, PLD1, PLD2, PLD3, PLD5, PLD6, PLEC, PLEK2, PLEKHA1, PLEKHA2, PLEKHA3, PLEKHA4, PLEKHA5, PLEKHA6, PLEKHA7, PLEKHA8, PLEKHA8P1, PLEKHB1,
PLEKHB2, PLEKHF1, PLEKHF2, PLEKHG2, PLEKHG3, PLEKHG4, PLEKHG4B, PLEKHG5, PLEKHG6, PLEKHH1, PLEKHH2, PLEKHH3, PLEKHJ1, PLEKHM1, PLEKHM1P1, PLEKHM2, PLEKHM3, PLEKHN1, PLEKHO1, PLEKHO2, PLGRKT, PLIN2, PLIN3, PLIN4, PLIN5,
PLK1, PLK2, PLK3, PLK4, PLK5, PLLP, PLOD1, PLOD2, PLOD3, PLP2, PLPBP, PLPP1, PLPP2, PLPP3, PLPP5, PLPP6, PLPP7, PLPPR1, PLPPR2, PLPPR3, PLPPR4, PLPPR5, PLRG1, PLS1, PLS3,
PLSCR1, PLSCR2, PLSCR3, PLSCR4, PLTP, PLXDC1, PLXDC2, PLXNA2, PLXNA3, PLXNB1, PLXNB2, PLXNC1, PLXND1, PM20D1, PM20D2, PMAIP1, PMEL, PMEPA1, PMF1, PMF1-BGLAP, PMFBP1, PML, PMM1, PMP22, PMPCA,
PMPCB, PMS1, PMS2, PMS2CL, PMS2P3, PMS2P4, PMS2P7, PMVK, PNCK, PNISR, PNKD, PNKP, PNMA1, PNMA2, PNMA3, PNMA8A, PNMA8B, PNMT, PNN, PNO1, PNP, PNPLA2, PNPLA3, PNPLA4, PNPLA5,
PNPLA6, PNPLA7, PNPLA8, PNPO, PNPT1, PNRC1, PNRC1-DT, PNRC2, POC1A, POC1B-GALNT4, POC5, PODNL1, PODXL, PODXL2, POFUT1, POFUT2, POFUT3, POFUT4, POGK, POGLUT1, POGLUT2, POGLUT3, POGZ, POLA1, POLA2,
POLB, POLD1, POLD2, POLD3, POLD4, POLDIP2, POLDIP3, POLE, POLE2, POLE3, POLE4, POLG, POLG-DT, POLG2, POLH, POLI, POLK, POLL, POLM, POLN, POLQ, POLR1A, POLR1B, POLR1C, POLR1E,
POLR1G, POLR1H, POLR1HASP, POLR2B, POLR2C, POLR2D, POLR2E, POLR2F, POLR2F-AS1, POLR2G, POLR2H, POLR2I, POLR2J, POLR2J2, POLR2J2-UPK3BL1, POLR2J3-UPK3BL2, POLR2J4, POLR2K, POLR2L, POLR2M, POLR3A, POLR3B, POLR3C, POLR3D, POLR3E,
POLR3F, POLR3G, POLR3GL, POLR3H, POLR3K, POLRMT, POM121, POM121C, POM121L2, POMC, POMGNT1, POMGNT2, POMK, POMP, POMT1, POMT2, POMZP3, PON2, POP1, POP4, POP5, POP7, POPDC1, POPDC1-AS1, POPDC3,
POR, PORCN, PORCN-DT, POT1, POTEF, POU2AF3, POU2F1, POU2F2, POU3F1, POU3F2, POU4F1, POU6F1, POU6F2, PPA1, PPA2, PPAN, PPAN-P2RY11, PPARA, PPARD, PPARGC1B, PPAT, PPCDC, PPCS, PPDPF, PPEF1,
PPFIA1, PPFIA3, PPFIA4, PPFIBP1, PPFIBP2, PPHLN1, PPIA, PPIB, PPIC, PPID, PPIE, PPIEL, PPIF, PPIG, PPIH, PPIL1, PPIL2, PPIL3, PPIL4, PPIL6, PPIP5K2, PPL, PPM1A, PPM1B, PPM1D,
PPM1E, PPM1F, PPM1G, PPM1H, PPM1J, PPM1K, PPM1K-DT, PPM1L, PPM1M, PPM1N, PPME1, PPOX, PPP1CA, PPP1CB, PPP1CC, PPP1R10, PPP1R11, PPP1R12A, PPP1R12A-AS1, PPP1R12C, PPP1R13B, PPP1R13B-DT, PPP1R13L, PPP1R14A, PPP1R14B,
PPP1R14B-AS1, PPP1R14C, PPP1R15A, PPP1R15B, PPP1R16A, PPP1R16B, PPP1R18, PPP1R1A, PPP1R1B, PPP1R1C, PPP1R2, PPP1R21, PPP1R26, PPP1R26-AS1, PPP1R35, PPP1R35-AS1, PPP1R36, PPP1R37, PPP1R3B, PPP1R3C, PPP1R3D, PPP1R3E, PPP1R3F, PPP1R3G, PPP1R42,
PPP1R7, PPP1R8, PPP1R9A, PPP1R9B, PPP2CA, PPP2CB, PPP2R1A, PPP2R1B, PPP2R2A, PPP2R2B, PPP2R2D, PPP2R3A, PPP2R3B, PPP2R3C, PPP2R5A, PPP2R5B, PPP2R5C, PPP2R5CP, PPP2R5D, PPP2R5E, PPP3CA, PPP3CA-DT, PPP3CB, PPP3CB-AS1, PPP3CC,
PPP3R1, PPP4C, PPP4R1, PPP4R2, PPP4R3A, PPP4R3B, PPP4R3B-DT, PPP4R4, PPP5C, PPP5D1P, PPP6C, PPP6R1, PPP6R2, PPP6R3, PPT1, PPT2, PPT2-EGFL8, PPTC7, PPWD1, PQBP1, PRADC1, PRAF2, PRAG1, PRAME, PRAME-AS,
PRANCR, PRC1, PRCC, PRCP, PRDM1, PRDM10, PRDM10-DT, PRDM11, PRDM14, PRDM15, PRDM16-DT, PRDM2, PRDM4, PRDM5, PRDM9, PRDX1, PRDX2, PRDX3, PRDX4, PRDX5, PRDX6, PREB, PRECSIT, PRELID1, PRELID2,
PRELID3A, PRELID3B, PREP, PREPL, PREX1, PREX2, PRH1, PRH1-PRR4, PRICKLE1, PRICKLE2, PRICKLE3, PRIM1, PRIM2, PRIMA1, PRIMPOL, PRKAA1, PRKAA2, PRKAB1, PRKAB1-AS1, PRKAB2, PRKACA, PRKACB, PRKAG1, PRKAG2, PRKAR1A,
PRKAR1B, PRKAR1B-AS1, PRKAR2A, PRKAR2A-AS1, PRKAR2B, PRKCA, PRKCB, PRKCD, PRKCE, PRKCG, PRKCH, PRKCI, PRKCQ, PRKCQ-AS1, PRKCSH, PRKCZ, PRKCZ-DT, PRKD1, PRKD2, PRKD3, PRKD3-DT, PRKDC, PRKG1, PRKG1-AS1, PRKG2,
PRKN, PRKRA, PRKRIP1, PRKX, PRKY, PRMT1, PRMT2, PRMT2IP, PRMT3, PRMT5, PRMT5-DT, PRMT6, PRMT7, PRMT9, PRND, PRNP, PROC, PROCA1, PROCR, PRODHLP, PROKR1, PROM1, PRORP, PRORSD1P, PROS1,
PROSER1, PROSER2, PROSER2-AS1, PROSER3, PROX1-AS1, PRP4K, PRPF18, PRPF19, PRPF3, PRPF31, PRPF38A, PRPF38B, PRPF39, PRPF39-DT, PRPF4, PRPF40A, PRPF40B, PRPF6, PRPF8, PRPH, PRPS1, PRPS2, PRPSAP1, PRPSAP2, PRR11,
PRR12, PRR13, PRR14, PRR14L, PRR16, PRR18, PRR29, PRR3, PRR36, PRR4, PRR5, PRR5-ARHGAP8, PRR5L, PRR7, PRRC1, PRRC2A, PRRC2B, PRRC2C, PRRG1, PRRG2, PRRG3, PRRG4, PRRT1, PRRT2, PRRT3,
PRRT3-AS1, PRRX2, PRSS16, PRSS21, PRSS23, PRSS27, PRSS30P, PRSS36, PRSS8, PRTFDC1, PRTG, PRUNE1, PRUNE2, PRX, PRXL2A, PRXL2B, PRXL2C, PSAP, PSAT1, PSCA, PSD, PSD2-AS1, PSD3, PSD4, PSEN1,
PSEN2, PSENEN, PSIP1, PSKH1, PSMA1, PSMA2, PSMA3, PSMA3-AS1, PSMA4, PSMA5, PSMA6, PSMA7, PSMB1, PSMB10, PSMB2, PSMB3, PSMB4, PSMB5, PSMB6, PSMB7, PSMB8, PSMB8-AS1, PSMB9, PSMC1, PSMC2,
PSMC3, PSMC3IP, PSMC4, PSMC5, PSMC6, PSMD1, PSMD10, PSMD11, PSMD12, PSMD13, PSMD14, PSMD14-DT, PSMD2, PSMD3, PSMD4, PSMD5, PSMD6, PSMD7, PSMD7-DT, PSMD8, PSMD9, PSME1, PSME2, PSME3, PSME3IP1,
PSME4, PSMF1, PSMG1, PSMG2, PSMG3, PSMG3-AS1, PSMG4, PSORS1C1, PSPC1, PSPH, PSRC1, PSTK, PSTPIP2, PTAR1, PTBP1, PTBP2, PTBP3, PTCD1, PTCD2, PTCD3, PTCH1, PTCH2, PTDSS1, PTDSS2, PTEN,
PTENP1, PTENP1-AS, PTGDR2, PTGDS, PTGER1, PTGER2, PTGER3, PTGER4, PTGES, PTGES2, PTGES2-DT, PTGES3, PTGES3L, PTGES3L-AARSD1, PTGFRN, PTGIS, PTGR1, PTGR2, PTGR3, PTGS1, PTGS2, PTH1R, PTH2R, PTHLH, PTK2,
PTK2B, PTK6, PTK7, PTMA, PTMS, PTOV1, PTOV1-AS1, PTP4A1, PTP4A2, PTP4A3, PTPA, PTPDC1, PTPMT1, PTPN1, PTPN11, PTPN12, PTPN13, PTPN14, PTPN18, PTPN2, PTPN20, PTPN21, PTPN22, PTPN23, PTPN23-DT,
PTPN3, PTPN4, PTPN5, PTPN6, PTPN7, PTPN9, PTPRA, PTPRB, PTPRD, PTPRD-DT, PTPRE, PTPRF, PTPRG, PTPRG-AS1, PTPRH, PTPRJ, PTPRK, PTPRM, PTPRN, PTPRO, PTPRS, PTPRT, PTPRT-DT, PTPRU, PTPRZ1,
PTRH1, PTRH2, PTRHD1, PTS, PTTG1, PTTG1IP, PUDP, PUF60, PUM1, PUM2, PUM3, PURA, PURB, PURG, PUS1, PUS10, PUS3, PUS7, PUS7L, PUSL1, PVALB, PVR, PVT1, PWP1, PWP2,
PWWP2A, PWWP2B, PWWP3A, PXDN, PXK, PXMP2, PXMP4, PXN, PXN-AS1, PXT1, PXYLP1, PYCARD, PYCARD-AS1, PYCR1, PYCR2, PYCR3, PYGB, PYGL, PYGM, PYGO1, PYGO2, PYM1, PYROXD1, PYROXD2, PYURF,
PYY2, QARS1, QDPR, QKI, QNG1, QPCT, QPCTL, QPRT, QRICH1, QRSL1, QSER1, QSOX1, QSOX2, QTGAL, QTMAN, QTRT1, QTRT2, R3HCC1, R3HCC1L, R3HDM1, R3HDM2, R3HDM2-DT, R3HDM4, RAB10, RAB11A,
RAB11B, RAB11B-AS1, RAB11FIP1, RAB11FIP2, RAB11FIP3, RAB11FIP4, RAB11FIP5, RAB12, RAB13, RAB14, RAB15, RAB17, RAB17-DT, RAB18, RAB19, RAB1A, RAB1B, RAB20, RAB21, RAB22A, RAB23, RAB24, RAB25, RAB27A, RAB27B,
RAB28, RAB29, RAB2A, RAB2B, RAB30, RAB30-DT, RAB31, RAB32, RAB33B, RAB33B-AS1, RAB34, RAB35, RAB35-AS1, RAB36, RAB37, RAB38, RAB3A, RAB3C, RAB3D, RAB3GAP1, RAB3GAP2, RAB3IL1, RAB3IP, RAB3IP-DT, RAB40B,
RAB40C, RAB42, RAB43, RAB4A, RAB4A-AS1, RAB4B, RAB5A, RAB5B, RAB5C, RAB5IF, RAB6A, RAB6B, RAB7A, RAB8A, RAB8B, RAB9A, RAB9B, RABAC1, RABEP1, RABEP2, RABEPK, RABGAP1, RABGAP1L, RABGAP1L-DT, RABGEF1,
RABGGTA, RABGGTB, RABIF, RABL2A, RABL2B, RABL3, RABL6, RAC1, RAC1P7, RAC2, RAC3, RACGAP1, RACK1, RAD1, RAD17, RAD18, RAD21, RAD21-AS1, RAD21L1, RAD23A, RAD23B, RAD50, RAD51, RAD51-AS1, RAD51AP1,
RAD51AP2, RAD51B, RAD51C, RAD51D, RAD52, RAD54B, RAD54L, RAD9A, RAD9B, RADIL, RADX, RAE1, RAET1E-AS1, RAET1G, RAET1K, RAF1, RAG1, RAI1, RAI14, RALA, RALB, RALBP1, RALGAPA1, RALGAPA1P1, RALGAPA2,
RALGAPB, RALGDS, RALGPS1, RALGPS2, RALY, RAMAC, RAN, RANBP1, RANBP10, RANBP17, RANBP2, RANBP3, RANBP3-DT, RANBP6, RANBP9, RANGAP1, RANGRF, RAP1A, RAP1B, RAP1GAP, RAP1GAP2, RAP1GDS1, RAP2A, RAP2B, RAP2C,
RAP2C-AS1, RAP2CP1, RAPGEF2, RAPGEF3, RAPGEF4, RAPGEF5, RAPGEF6, RAPGEFL1, RAPH1, RARA, RARB, RARG, RARS1, RARS2, RASA1, RASA2, RASA3, RASA4, RASAL1, RASAL2, RASAL2-AS1, RASD1, RASD2, RASGEF1A, RASGEF1B,
RASGEF1C, RASGRF2, RASGRP1, RASGRP2, RASGRP3, RASGRP4, RASIP1, RASL10B, RASL11A, RASL11B, RASL12, RASSF1, RASSF1-AS1, RASSF10, RASSF3, RASSF3-AS1, RASSF4, RASSF5, RASSF7, RASSF8, RASSF8-AS1, RAVER1, RAVER2, RB1, RB1-DT,
RB1CC1, RBAK, RBAK-RBAKDN, RBBP4, RBBP5, RBBP6, RBBP7, RBBP8, RBBP8NL, RBBP9, RBCK1, RBFA, RBFOX2, RBFOX3, RBIS, RBKS, RBL1, RBL2, RBM10, RBM11, RBM12, RBM12B, RBM12B-DT, RBM14, RBM14-RBM4,
RBM15, RBM15-AS1, RBM15B, RBM17, RBM18, RBM19, RBM20, RBM22, RBM23, RBM25, RBM26, RBM26-AS1, RBM27, RBM27-POU4F3, RBM28, RBM3, RBM33, RBM33-DT, RBM34, RBM38, RBM39, RBM4, RBM42, RBM43, RBM45,
RBM47, RBM48, RBM4B, RBM5, RBM6, RBM7, RBM8A, RBMS1, RBMS3, RBMX, RBMX2, RBMXL1, RBMXL3, RBP5, RBP7, RBPJ, RBPMS, RBPMS-AS1, RBPMS2, RBSN, RBX1, RC3H1, RC3H1-DT, RC3H2, RCAN1,
RCAN2, RCAN2-DT, RCAN3, RCBTB1, RCBTB2, RCC1, RCC1L, RCC2, RCC2-AS1, RCCD1, RCE1, RCHY1, RCL1, RCN1, RCN2, RCN3, RCOR1, RCOR2, RCOR3, RCSD1, RDH10, RDH10-AS1, RDH11, RDH13, RDH14,
RDM1, RDM1P5, RDX, REC8, RECK, RECQL, RECQL4, RECQL5, REDIC1, REELD1, REEP1, REEP2, REEP3, REEP4, REEP5, REEP6, REL, REL-DT, RELA, RELB, RELCH, RELL1, RELL2, RELN, RELT,
REM2, RENBP, REPIN1, REPS1, REPS2, RER1, RERE, RERG, RESF1, REST, RETREG2, RETREG3, RETSAT, REV1, REV3L, REX1BD, REXO1, REXO2, REXO4, REXO5, RF02164, RFC1, RFC2, RFC3, RFC4,
RFC5, RFESD, RFFL, RFK, RFNG, RFPL4B, RFT1, RFWD3, RFX1, RFX2, RFX3, RFX5, RFX5-AS1, RFX6, RFX7, RFXANK, RFXAP, RGCC, RGL1, RGL2, RGL3, RGMA, RGMB, RGMB-AS1, RGP1,
RGPD8, RGS10, RGS12, RGS14, RGS16, RGS17, RGS19, RGS2, RGS20, RGS22, RGS3, RGS5, RGS6, RGS7, RGS7BP, RGS9, RGS9BP, RHAG, RHBDD1, RHBDD2, RHBDD3, RHBDF1, RHBDF2, RHBDL1, RHBG,
RHCE, RHCG, RHD, RHEB, RHEBL1, RHNO1, RHOA, RHOB, RHOBTB1, RHOBTB2, RHOBTB3, RHOC, RHOD, RHOF, RHOG, RHOH, RHOQ, RHOT1, RHOT2, RHOV, RHPN1, RHPN1-AS1, RHPN2, RIBC1, RIBC2,
RIC1, RIC3, RIC3-DT, RIC8A, RIC8B, RICTOR, RIDA, RIF1, RIGI, RILP, RILPL1, RILPL2, RIMKLA, RIMKLB, RIMOC1, RIMS2, RIMS3, RIN3, RING1, RINL, RINT1, RIOK1, RIOK2, RIOK3, RIOX1,
RIOX2, RIPK1, RIPK2, RIPK4, RIPOR1, RIPOR3, RIPPLY2, RIT1, RITA1, RLF, RLIG1, RLIM, RLN1, RMC1, RMDN1, RMDN2, RMDN3, RMI1, RMI2, RMND1, RMND5A, RMND5B, RMP24, RMP64, RMRP,
RMST, RN7SK, RN7SKP114, RN7SKP119, RN7SKP144, RN7SKP175, RN7SKP210, RN7SKP287, RN7SL1, RN7SL178P, RN7SL181P, RN7SL2, RN7SL306P, RN7SL346P, RN7SL371P, RN7SL521P, RN7SL525P, RN7SL555P, RN7SL736P, RN7SL76P, RN7SL832P, RNA5S12, RNA5SP123, RNA5SP146, RNA5SP155,
RNA5SP174, RNA5SP194, RNA5SP21, RNA5SP237, RNA5SP243, RNA5SP245, RNA5SP283, RNA5SP284, RNA5SP298, RNA5SP351, RNA5SP382, RNA5SP478, RNA5SP493, RNA5SP528, RNA5SP532, RNA5SP89, RNASE1, RNASE11, RNASE4, RNASEH1, RNASEH1-DT, RNASEH2A, RNASEH2B, RNASEH2C, RNASEK,
RNASEK-C17orf49, RNASEL, RNASET2, RND1, RND2, RND3, RNF10, RNF103, RNF103-CHMP3, RNF11, RNF111, RNF113A, RNF114, RNF115, RNF121, RNF122, RNF123, RNF126, RNF128, RNF13, RNF130, RNF135, RNF138, RNF139, RNF139-DT,
RNF14, RNF141, RNF144A, RNF144B, RNF145, RNF146, RNF149, RNF150, RNF152, RNF157, RNF157-AS1, RNF166, RNF167, RNF168, RNF169, RNF17, RNF170, RNF180, RNF181, RNF182, RNF183, RNF185, RNF187, RNF19A, RNF19B,
RNF2, RNF20, RNF207, RNF208, RNF212, RNF213, RNF213-AS1, RNF214, RNF215, RNF216, RNF216P1, RNF217, RNF217-AS1, RNF220, RNF224, RNF227, RNF24, RNF25, RNF26, RNF31, RNF32, RNF32-DT, RNF34, RNF38, RNF4,
RNF40, RNF41, RNF43, RNF44, RNF5, RNF6, RNF7, RNF8, RNFT1, RNFT1-DT, RNFT2, RNGTT, RNH1, RNLS, RNMT, RNPC3, RNPC3-DT, RNPEP, RNPEPL1, RNPS1, RNU1-1, RNU1-108P, RNU1-148P, RNU1-2, RNU1-58P,
RNU11, RNU12, RNU2-17P, RNU2-2, RNU2-37P, RNU2-4P, RNU2-60P, RNU2-63P, RNU4-1, RNU4-2, RNU4-43P, RNU4ATAC, RNU5A-1, RNU5B-1, RNU5E-1, RNU5E-6P, RNU5F-1, RNU6-1, RNU6-1055P, RNU6-1160P, RNU6-1276P, RNU6-1301P, RNU6-2, RNU6-340P, RNU6-525P,
RNU6-526P, RNU6-6P, RNU6-7, RNU6-793P, RNU6-8, RNU6-9, RNU6-918P, RNU6-921P, RNU6-92P, RNU6-951P, RNU6-993P, RNU6ATAC, RNU6ATAC32P, RNU6ATAC38P, RNU7-1, RNU7-27P, RNVU1-1, RNVU1-14, RNVU1-15, RNVU1-19, RNVU1-2, RNVU1-21, RNVU1-23, RNVU1-26, RNVU1-27,
RNVU1-28, RNVU1-2A, RNVU1-3, RNVU1-31, RNVU1-34, RNVU1-4, RNVU1-6, RNVU1-7, RNY1, RNY1P9, RNY3, RNY4, RO60, ROBO1, ROBO2, ROBO3, ROCK1, ROCK1P1, ROCK2, ROGDI, ROM1, ROMO1, ROPN1L, ROR1, ROR2,
RORA, RORA-AS1, RP2, RP9, RP9P, RPA1, RPA2, RPA3, RPAIN, RPAP1, RPAP2, RPAP3, RPE, RPF1, RPF2, RPGR, RPGRIP1, RPGRIP1L, RPH3AL, RPIA, RPL10, RPL10A, RPL11, RPL12, RPL13,
RPL13A, RPL13AP11, RPL13P5, RPL14, RPL15, RPL17, RPL17-C18orf32, RPL17P41, RPL18, RPL18A, RPL18P4, RPL19, RPL21, RPL21P122, RPL21P29, RPL22, RPL22L1, RPL23, RPL23A, RPL23AP5, RPL23AP7, RPL23AP79, RPL23AP8, RPL23AP82, RPL24,
RPL26, RPL26L1, RPL26L1-AS1, RPL27, RPL27A, RPL28, RPL29, RPL3, RPL30, RPL31, RPL32, RPL32P3, RPL34, RPL34-DT, RPL35, RPL35A, RPL35AP, RPL36, RPL36A, RPL36A-HNRNPH2, RPL36AL, RPL36AP48, RPL36P7, RPL37, RPL37A,
RPL37A-DT, RPL38, RPL39, RPL39L, RPL4, RPL41, RPL5, RPL5P24, RPL6, RPL7, RPL7A, RPL7AP8, RPL7L1, RPL7P12, RPL8, RPL9, RPLP0, RPLP1, RPLP2, RPN1, RPN2, RPP14, RPP21, RPP25, RPP25L,
RPP30, RPP38, RPP38-DT, RPP40, RPPH1, RPRD1A, RPRD1B, RPRD2, RPS10, RPS10-NUDT3, RPS11, RPS12, RPS12P12, RPS13, RPS13P1, RPS14, RPS15, RPS15A, RPS15P9, RPS16, RPS17, RPS18, RPS19, RPS19BP1, RPS19P2,
RPS2, RPS20, RPS20P30, RPS21, RPS21-DT, RPS23, RPS24, RPS25, RPS26, RPS27, RPS27A, RPS27AP4, RPS27L, RPS28, RPS29, RPS3, RPS3A, RPS3P5, RPS4X, RPS4XP16, RPS4Y1, RPS5, RPS6, RPS6KA1, RPS6KA2,
RPS6KA3, RPS6KA4, RPS6KA5, RPS6KB1, RPS6KB2, RPS6KC1, RPS6KL1, RPS7, RPS8, RPS9, RPSA, RPSAP31, RPTOR, RPUSD1, RPUSD2, RPUSD3, RPUSD4, RRAD, RRAGA, RRAGB, RRAGC, RRAGC-DT, RRAGD, RRAS, RRAS2,
RRBP1, RREB1, RRM1, RRM2, RRM2B, RRN3, RRN3P1, RRP1, RRP12, RRP15, RRP1B, RRP36, RRP7A, RRP7BP, RRP8, RRP9, RRS1, RRS1-DT, RSAD1, RSAD2, RSBN1, RSBN1L, RSF1, RSL1D1, RSL24D1,
RSPH1, RSPH1-DT, RSPH14, RSPH3, RSPH4A, RSPO2, RSPO4, RSPRY1, RSRC1, RSRC2, RSRP1, RSU1, RTCA, RTEL1, RTEL1-TNFRSF6B, RTF1, RTF2, RTKN, RTKN2, RTL10, RTL5, RTL6, RTL8A, RTL8B, RTL8C,
RTN1, RTN2, RTN3, RTN4, RTN4IP1, RTN4R, RTN4RL2, RTRAF, RTTN, RUBCN, RUBCNL, RUFY1, RUFY2, RUFY3, RUMY1, RUMY2, RUNDC1, RUNDC3A, RUNDC3B, RUNX1T1, RUNX2, RUSC1, RUSC1-AS1, RUSC2, RUSF1,
RUSF1-DT, RUVBL1, RUVBL1-AS1, RUVBL2, RWDD1, RWDD2A, RWDD2B, RWDD3, RWDD3-DT, RWDD4, RXFP4, RXRA, RXRB, RXYLT1, RYK, RYR1, RYR2, RYR3, RYR3-DT, S100A1, S100A10, S100A11, S100A13, S100A16, S100A2,
S100A4, S100A6, S100P, S100PBP, S100Z, S1PR1, S1PR2, S1PR3, S1PR5, SAAL1, SAC3D1, SACK1A, SACK1D, SACK1F, SACK1G, SACK1H, SACM1L, SAE1, SAFB, SAFB2, SALL1, SALL2, SALL3, SALL4, SAMD10,
SAMD11, SAMD12, SAMD13, SAMD15, SAMD3, SAMD4A, SAMD4B, SAMD8, SAMHD1, SAMM50, SAMMSON, SAMSN1, SAMSN1-AS1, SAMTOR, SANBR, SAP130, SAP18, SAP30, SAP30-DT, SAP30BP, SAP30L, SAP30L-AS1, SAPCD2, SAR1A, SAR1B,
SARAF, SARDH, SARM1, SARNP, SARS1, SARS2, SART1, SART3, SASH1, SASS6, SAT1, SAT1-DT, SAT2, SATB1, SATB2, SATB2-AS1, SAV1, SAXO1, SAXO2, SAXO5, SAXO6, SAYSD1, SBDS, SBDSP1, SBF1,
SBF2, SBF2-AS1, SBK1, SBK2, SBNO1, SBNO1-AS1, SBNO2, SC5D, SCAANT1, SCAF1, SCAF11, SCAF4, SCAF8, SCAI, SCAMP1, SCAMP1-AS1, SCAMP2, SCAMP3, SCAMP4, SCAMP5, SCAND1, SCAND3, SCAND3-AS1, SCAP, SCAPER,
SCARA3, SCARB1, SCARB2, SCARNA13, SCARNA16, SCARNA17, SCARNA2, SCART1, SCAT1, SCCPDH, SCD, SCFD1, SCFD2, SCG3, SCHIP1, SCHLAP1, SCIN, SCIRT, SCLT1, SCLY, SCMH1, SCMH1-DT, SCML1, SCML2, SCN1B,
SCN3B, SCN4A, SCN4B, SCN5A, SCN8A, SCN9A, SCNN1A, SCNN1B, SCNN1G, SCO1, SCO2, SCOC, SCP2, SCPEP1, SCRIB, SCRN1, SCRN2, SCRN3, SCRT1, SCRT2, SCUBE1, SCUBE2, SCUBE3, SCYL1, SCYL2,
SCYL3, SDAD1, SDAD1P1, SDC1, SDC2, SDC3, SDC4, SDCBP, SDCBP2, SDCBP2-AS1, SDCBP2P1, SDCCAG8, SDE2, SDF2, SDF2L1, SDF4, SDHA, SDHAF1, SDHAF2, SDHAF3, SDHAF4, SDHAP1, SDHAP2, SDHAP3, SDHAP4,
SDHB, SDHC, SDHD, SDR39U1, SDS, SDSL, SEC11A, SEC11C, SEC13, SEC14L1, SEC14L2, SEC14L4, SEC14L5, SEC16A, SEC1P, SEC22A, SEC22B, SEC22C, SEC23A, SEC23A-AS1, SEC23B, SEC23IP, SEC24A, SEC24B, SEC24B-AS1,
SEC24C, SEC24D, SEC31A, SEC61A1, SEC61A2, SEC61B, SEC61G, SEC61G-DT, SEC62, SEC63, SECISBP2, SECISBP2L, SEH1L, SEL1L, SEL1L2, SEL1L3, SELENBP1, SELENOF, SELENOH, SELENOI, SELENOK, SELENOM, SELENON, SELENOO, SELENOOLP,
SELENOP, SELENOS, SELENOT, SELENOV, SELENOW, SEM1, SEMA3A, SEMA3B, SEMA3C, SEMA3F, SEMA3G, SEMA4A, SEMA4B, SEMA4C, SEMA4F, SEMA4G, SEMA5A, SEMA5B, SEMA6A, SEMA6C, SEMA6D, SEMA7A, SENP1, SENP2, SENP3,
SENP5, SENP6, SENP7, SENP8, SEPHS1, SEPHS1P6, SEPHS2, SEPSECS, SEPTIN1, SEPTIN10, SEPTIN11, SEPTIN2, SEPTIN3, SEPTIN4, SEPTIN5, SEPTIN7, SEPTIN7-DT, SEPTIN7P11, SEPTIN7P13, SEPTIN7P2, SEPTIN7P9, SEPTIN8, SEPTIN9, SEPTIN9-DT, SERAC1,
SERBP1, SERF2, SERGEF, SERHL, SERHL2, SERINC1, SERINC2, SERINC3, SERINC4, SERINC5, SERP1, SERP2, SERPINB1, SERPINB6, SERPINB8, SERPINB9, SERPINE1, SERPINE2, SERPINF1, SERPING1, SERPINH1, SERPINI1, SERTAD1, SERTAD2, SERTAD3,
SERTAD3-AS1, SESN1, SESN2, SESN3, SESTD1, SET, SETBP1, SETBP1-DT, SETD1A, SETD1B, SETD2, SETD3, SETD4, SETD5, SETD6, SETD9, SETDB1, SETDB2, SETMAR, SETX, SEZ6L2, SF1, SF3A1, SF3A2, SF3A3,
SF3B1, SF3B2, SF3B3, SF3B4, SF3B5, SF3B6, SFI1, SFMBT1, SFMBT2, SFN, SFPQ, SFR1, SFRP2, SFSWAP, SFT2D1, SFT2D2, SFT2D3, SFTA2, SFXN1, SFXN2, SFXN3, SFXN4, SFXN5, SGCB, SGCE,
SGF29, SGIP1, SGK1, SGK2, SGK3, SGMS1, SGMS2, SGO1, SGO2, SGPL1, SGPP1, SGSH, SGSM1, SGSM2, SGSM3, SGTA, SGTB, SH2B1, SH2B2, SH2B3, SH2D2A, SH2D3A, SH2D3C, SH2D4A, SH2D5,
SH2D6, SH2D7, SH3BGR, SH3BGRL, SH3BGRL2, SH3BGRL3, SH3BP1, SH3BP2, SH3BP4, SH3BP5, SH3BP5L, SH3D19, SH3GL1, SH3GL2, SH3GL3, SH3GLB1, SH3GLB2, SH3KBP1, SH3PXD2B, SH3RF1, SH3RF2, SH3TC1, SH3YL1, SHANK2, SHARPIN,
SHB, SHBG, SHC1, SHC2, SHC4, SHCBP1, SHD, SHF, SHFL, SHISA2, SHISA4, SHISA5, SHISA6, SHISA8, SHISAL2A, SHISAL2B, SHKBP1, SHLD1, SHLD2, SHLD2P1, SHLD3, SHMT1, SHMT2, SHOC2, SHOX2,
SHPK, SHPRH, SHQ1, SHROOM1, SHROOM2, SHROOM3, SHROOM4, SHTN1, SIAE, SIAH1, SIAH2, SIDT2, SIGIRR, SIGLEC10, SIGLEC12, SIGLEC6, SIGMAR1, SIK2, SIK3, SIKE1, SIL1, SIM1, SIM2, SIMC1, SIN3A,
SIN3B, SINHCAF, SIPA1, SIPA1L1, SIPA1L3, SIRAL1, SIRAL2, SIRPA, SIRT1, SIRT2, SIRT3, SIRT5, SIRT6, SIRT7, SIT1, SIVA1, SIX1, SIX2, SIX4, SIX5, SKA1, SKA2, SKA3, SKAP1, SKAP2,
SKI, SKIC2, SKIC3, SKIC8, SKIDA1, SKIL, SKOR1-AS1, SKP1, SKP2, SLAIN1, SLAIN2, SLAMF6, SLBP, SLC10A3, SLC10A4, SLC10A7, SLC11A2, SLC12A2, SLC12A2-DT, SLC12A4, SLC12A5, SLC12A5-AS1, SLC12A6, SLC12A7, SLC12A8,
SLC12A9, SLC12A9-AS1, SLC13A3, SLC13A5, SLC15A1, SLC15A4, SLC16A1, SLC16A10, SLC16A12, SLC16A13, SLC16A14, SLC16A2, SLC16A3, SLC16A5, SLC16A6, SLC16A7, SLC16A9, SLC17A5, SLC17A7, SLC17A9, SLC18A2, SLC18B1, SLC19A1, SLC19A2, SLC1A3,
SLC1A3-AS1, SLC1A4, SLC1A5, SLC1A6, SLC20A1, SLC20A2, SLC22A11, SLC22A15, SLC22A17, SLC22A20P, SLC22A23, SLC22A3, SLC22A31, SLC22A4, SLC22A5, SLC23A1, SLC23A2, SLC24A1, SLC24A3, SLC25A1, SLC25A10, SLC25A11, SLC25A12, SLC25A13, SLC25A14,
SLC25A15, SLC25A16, SLC25A17, SLC25A19, SLC25A20, SLC25A21, SLC25A21-AS1, SLC25A22, SLC25A23, SLC25A24, SLC25A25, SLC25A26, SLC25A28, SLC25A29, SLC25A3, SLC25A30, SLC25A32, SLC25A33, SLC25A35, SLC25A36, SLC25A37, SLC25A38, SLC25A39, SLC25A4, SLC25A40,
SLC25A42, SLC25A43, SLC25A44, SLC25A45, SLC25A46, SLC25A5, SLC25A5-AS1, SLC25A51, SLC25A53, SLC25A6, SLC26A11, SLC26A2, SLC26A4, SLC26A6, SLC27A1, SLC27A2, SLC27A3, SLC27A4, SLC27A5, SLC27A6, SLC28A2-AS1, SLC29A1, SLC29A2, SLC29A3, SLC29A4,
SLC2A1, SLC2A1-DT, SLC2A10, SLC2A11, SLC2A13, SLC2A14, SLC2A3, SLC2A4, SLC2A4RG, SLC2A5, SLC2A6, SLC2A8, SLC2A9, SLC30A1, SLC30A10, SLC30A2, SLC30A3, SLC30A4, SLC30A5, SLC30A6, SLC30A6-DT, SLC30A7, SLC30A9, SLC31A1, SLC31A2,
SLC33A1, SLC33A2, SLC34A2, SLC35A1, SLC35A2, SLC35A3, SLC35A4, SLC35A5, SLC35B1, SLC35B2, SLC35B3, SLC35B4, SLC35C1, SLC35D1, SLC35D2, SLC35D3, SLC35D4, SLC35E1, SLC35E2B, SLC35E3, SLC35E4, SLC35F1, SLC35F2, SLC35F3, SLC35F5,
SLC35F6, SLC35G1, SLC35H1, SLC36A1, SLC36A4, SLC37A1, SLC37A2, SLC37A3, SLC37A4, SLC38A1, SLC38A10, SLC38A12, SLC38A2, SLC38A2-AS1, SLC38A4-AS1, SLC38A5, SLC38A6, SLC38A7, SLC38A9, SLC39A1, SLC39A10, SLC39A11, SLC39A13, SLC39A14, SLC39A3,
SLC39A4, SLC39A6, SLC39A7, SLC39A8, SLC39A9, SLC3A2, SLC40A1, SLC41A1, SLC41A2, SLC41A3, SLC41A3-AS1, SLC43A1, SLC43A2, SLC43A3, SLC44A1, SLC44A2, SLC44A3, SLC44A3-AS1, SLC45A3, SLC45A4, SLC46A1, SLC46A3, SLC47A1, SLC48A1, SLC49A3,
SLC49A4, SLC4A10, SLC4A11, SLC4A1AP, SLC4A2, SLC4A3, SLC4A4, SLC4A7, SLC4A8, SLC4A8-AS1, SLC50A1, SLC52A2, SLC52A3, SLC5A2, SLC5A3, SLC5A4-AS1, SLC5A6, SLC60A1, SLC60A2, SLC60A2-DT, SLC61A1, SLC66A1, SLC66A1LP, SLC66A2, SLC66A3,
SLC67A1, SLC67A2, SLC68A1, SLC6A1, SLC6A11, SLC6A12, SLC6A15, SLC6A17, SLC6A2, SLC6A3, SLC6A6, SLC6A8, SLC6A9, SLC71A1, SLC71A2, SLC71A3P, SLC75A1, SLC7A1, SLC7A10, SLC7A11, SLC7A14, SLC7A2, SLC7A3, SLC7A4, SLC7A5,
SLC7A5P1, SLC7A6, SLC7A6OS, SLC7A7, SLC7A8, SLC8A1, SLC8A2, SLC8B1, SLC9A1, SLC9A2, SLC9A3-OT1, SLC9A3P3, SLC9A5, SLC9A6, SLC9A7, SLC9A8, SLC9B1, SLC9B2, SLC9D1, SLCO1A2, SLCO2B1, SLCO3A1, SLCO4A1, SLCO4C1, SLF1,
SLF2, SLFN12, SLFN13, SLFN5, SLIRP, SLIRP-OT1, SLIT1, SLIT2, SLITRK2, SLITRK3, SLITRK4, SLITRK5, SLK, SLMAP, SLTM, SLU7, SLX4, SLX4IP, SLX9, SMAD1, SMAD2, SMAD3, SMAD4, SMAD5, SMAD6,
SMAD7, SMAGP, SMAP1, SMAP2, SMARCA1, SMARCA2, SMARCA4, SMARCA5, SMARCAD1, SMARCAD1-DT, SMARCAL1, SMARCB1, SMARCC1, SMARCC2, SMARCD1, SMARCD2, SMARCD3, SMARCE1, SMC1A, SMC1B, SMC2, SMC3, SMC4, SMC5, SMC6
